Organism: Homo sapiens
Source: Harmonizome dataset GO Cellular Component Annotations 2015
Set type: cellular component

Genes (27):
ATP23, CETN2, ERCC1, ERCC4, ERCC8, LIG4, MLH1, MLH3, MSH2, MSH3, MSH4, MSH5, MSH6, NHEJ1, PMS1, PMS2, POLD1, PRKDC, RAD23B, SLX4, SWSAP1, WRN, XPC, XRCC4, XRCC5,
XRCC6, ZSWIM7

Gene list: dna repair complex
A protein complex involved in DNA repair processes including direct reversal, base excision repair, nucleotide excision repair, photoreactivation, bypass, double-strand break repair pathway, and mismatch repair pathway. (Gene Ontology, GO_1990391)
Link: http://amigo.geneontology.org/amigo/term/GO:1990391
